LINC02333
Homo sapiens, Enrichr library lncHUB lncRNA Co-Expression

Set type: genes whose expression correlates most with the named gene across public RNA-seq samples
Resource: https://amp.pharm.mssm.edu/lnchub/

Genes (100):
- ATP1B2 (ATPase Na+/K+ transporting subunit beta 2)
- BAALC (BAALC binder of MAP3K1 and KLF4)
- C2orf80 (chromosome 2 open reading frame 80)
- CACNG7 (calcium voltage-gated channel auxiliary subunit gamma 7)
- CD2BP2 (CD2 cytoplasmic tail binding protein 2)
- CERS1 (ceramide synthase 1)
- CLDN1 (claudin 1)
- CLIP2 (CAP-Gly domain containing linker protein 2)
- CNR1 (cannabinoid receptor 1)
- COA5 (cytochrome c oxidase assembly factor 5)
- COPRS (coordinator of PRMT5 and differentiation stimulator)
- CORO2B (coronin 2B)
- CSPG5 (chondroitin sulfate proteoglycan 5)
- CST3 (cystatin C)
- DBX2 (developing brain homeobox 2)
- DCLK2 (doublecortin like kinase 2)
- DCTN3 (dynactin subunit 3)
- DENND2A (DENN domain containing 2A)
- DIPK1C (divergent protein kinase domain 1C)
- DNAJC18 (DnaJ heat shock protein family (Hsp40) member C18)
- DPF3 (double PHD fingers 3)
- DUSP2 (dual specificity phosphatase 2)
- FAM131B (family with sequence similarity 131 member B)
- FAM181B (family with sequence similarity 181 member B)
- FEZ1 (fasciculation and elongation protein zeta 1)
- FOXG1 (forkhead box G1)
- GDF1 (growth differentiation factor 1)
- GPM6A (glycoprotein M6A)
- GPR37L1 (G protein-coupled receptor 37 like 1)
- GRIA3 (glutamate ionotropic receptor AMPA type subunit 3)
- GTF2F2 (general transcription factor IIF subunit 2)
- HEPACAM (hepatic and glial cell adhesion molecule)
- HEPN1 (hepatocellular carcinoma, down-regulated 1)
- HSD11B1L (hydroxysteroid 11-beta dehydrogenase 1 like)
- INKA2 (inka box actin regulator 2)
- IQCJ-SCHIP1 (IQCJ-SCHIP1 readthrough)
- JAM2 (junctional adhesion molecule 2)
- KCNF1 (potassium voltage-gated channel modifier subfamily F member 1)
- KCNIP1 (potassium voltage-gated channel interacting protein 1)
- KLHDC8A (kelch domain containing 8A)
- LRRC4B (leucine rich repeat containing 4B)
- LUM (lumican)
- MARCKS (myristoylated alanine rich protein kinase C substrate)
- MLC1 (modulator of VRAC current 1)
- MRPL30 (mitochondrial ribosomal protein L30)
- NIM1K (NIM1 serine/threonine protein kinase)
- NLGN3 (neuroligin 3)
- NR2E1 (nuclear receptor subfamily 2 group E member 1)
- PCDH17 (protocadherin 17)
- PCDHGA1 (protocadherin gamma subfamily A, 1)
- PCDHGA10 (protocadherin gamma subfamily A, 10)
- PCDHGA11 (protocadherin gamma subfamily A, 11)
- PCDHGA12 (protocadherin gamma subfamily A, 12)
- PCDHGA2 (protocadherin gamma subfamily A, 2)
- PCDHGA3 (protocadherin gamma subfamily A, 3)
- PCDHGA4 (protocadherin gamma subfamily A, 4)
- PCDHGA5 (protocadherin gamma subfamily A, 5)
- PCDHGA6 (protocadherin gamma subfamily A, 6)
- PCDHGA7 (protocadherin gamma subfamily A, 7)
- PCDHGA8 (protocadherin gamma subfamily A, 8)
- PCDHGA9 (protocadherin gamma subfamily A, 9)
- PCDHGB1 (protocadherin gamma subfamily B, 1)
- PCDHGB2 (protocadherin gamma subfamily B, 2)
- PCDHGB3 (protocadherin gamma subfamily B, 3)
- PCDHGB4 (protocadherin gamma subfamily B, 4)
- PCDHGB5 (protocadherin gamma subfamily B, 5)
- PCDHGB6 (protocadherin gamma subfamily B, 6)
- PCDHGB7 (protocadherin gamma subfamily B, 7)
- PCDHGC3 (protocadherin gamma subfamily C, 3)
- PCDHGC4 (protocadherin gamma subfamily C, 4)
- PCDHGC5 (protocadherin gamma subfamily C, 5)
- POU3F2 (POU class 3 homeobox 2)
- PPP2R2B (protein phosphatase 2 regulatory subunit Bbeta)
- PSRC1 (proline and serine rich coiled-coil 1)
- PTN (pleiotrophin)
- PTPRZ1 (protein tyrosine phosphatase receptor type Z1)
- RAB41 (RAB41, member RAS oncogene family)
- RFX4 (regulatory factor X4)
- RGS6 (regulator of G protein signaling 6)
- SAP30BP (SAP30 binding protein)
- SCHIP1 (schwannomin interacting protein 1)
- SEPTIN7 (septin 7)
- SERP2 (stress associated endoplasmic reticulum protein family member 2)
- SFXN5 (sideroflexin 5)
- SGTA (small glutamine rich tetratricopeptide repeat co-chaperone alpha)
- SRI (sorcin)
- SYT11 (synaptotagmin 11)
- THSD1 (thrombospondin type 1 domain containing 1)
- TMEM97 (transmembrane protein 97)
- TRIM9 (tripartite motif containing 9)
- TSC22D4 (TSC22 domain family member 4)
- TSTD3P (thiosulfate sulfurtransferase like domain containing 3, pseudogene)
- TTYH1 (tweety family member 1)
- TUBB2A (tubulin beta 2A class IIa)
- TUBB2B (tubulin beta 2B class IIb)
- UNC50 (unc-50 inner nuclear membrane RNA binding protein)
- UTP6 (UTP6 small subunit processome component)
- WSCD1 (WSC domain sialate O sulfotransferase 1)
- ZNF853 (zinc finger protein 853)
- ZSCAN5B (zinc finger and SCAN domain containing 5B)
